Organism: Homo sapiens
Source: Enrichr library Rummagene kinases
Set type: gene sets mined from supplementary tables of open-access papers
Resource: https://rummagene.com/

Genes (16):
BRAF, CDK2, CREBBP, ESR1, FGFR2, H3-3A, H3-5, JAK3, MAPK1, MSH6, NFE2L2, PDGFRA, PTCH1, RAF1, SF3B1, STK11

Gene set: PMC9892899-Table 4.docx-3-ALK ALK
Study: PMC9892899
